WNT4
Homo sapiens, miEAA, miRTarBase mature

microRNAs (37):
- hsa-miR-1238-3p
- hsa-miR-124-3p
- hsa-miR-129-1-3p
- hsa-miR-129-2-3p
- hsa-miR-129-5p
- hsa-miR-16-5p
- hsa-miR-2276-5p
- hsa-miR-24-3p
- hsa-miR-29c-3p
- hsa-miR-29c-5p
- hsa-miR-30a-3p
- hsa-miR-30d-3p
- hsa-miR-30e-3p
- hsa-miR-3124-3p
- hsa-miR-3183
- hsa-miR-3615
- hsa-miR-4328
- hsa-miR-4455
- hsa-miR-4469
- hsa-miR-4691-5p
- hsa-miR-4723-3p
- hsa-miR-518a-5p
- hsa-miR-527
- hsa-miR-548an
- hsa-miR-574-5p
- hsa-miR-642a-5p
- hsa-miR-670-3p
- hsa-miR-6749-3p
- hsa-miR-6769b-3p
- hsa-miR-6792-3p
- hsa-miR-6814-3p
- hsa-miR-6817-3p
- hsa-miR-6867-5p
- hsa-miR-6872-5p
- hsa-miR-6873-3p
- hsa-miR-6892-3p
- hsa-miR-7110-3p
